# negative regulation of adaptive immune response (GO:0002820)

Organism: Mus musculus
Source: miEAA, GO Annotations indirect mature

microRNAs (12):
- mmu-miR-1946a
- mmu-miR-1195
- mmu-miR-546
- mmu-miR-339-5p
- mmu-miR-3089-5p
- mmu-miR-804
- mmu-miR-665-3p
- mmu-miR-690
- mmu-miR-181b-1-3p
- mmu-miR-10b-5p
- mmu-miR-10a-5p
- mmu-miR-706
